regulation of heart contraction
Danio rerio, ZFIN single-gene phenotypes, by affected structure or process

Any process that modulates the frequency, rate or extent of heart contraction. Heart contraction is the process in which the heart decreases in volume in a characteristic way to propel blood through the body.

Identifier: GO:0008016
Synonyms: regulation of cardiac contraction
Parent terms: is a regulation of blood circulation
Regulates: regulates heart contraction
Child terms with annotated genes: regulation of heart rate (5); negative regulation of heart contraction (1); regulation of cardiac muscle contraction (10); cardiac conduction (17)
Aspect: biological process

Genes whose perturbation gives this phenotype (8):
- gnptab (N-acetylglucosamine-1-phosphate transferase subunits alpha and beta): (decreased process quality) s849Tg/s849Tg + MO1-gnptab ZDB-PUB-201020-13; (decreased process quality) s849Tg/s849Tg + MO2-gnptab ZDB-PUB-201020-13
- grk3 (G protein-coupled receptor kinase 3): (disrupted) WT + MO1-grk3 ZDB-PUB-140812-18; (disrupted) WT + MO3-grk3 ZDB-PUB-140812-18
- grk5 (G protein-coupled receptor kinase 5): (disrupted) WT + MO1-grk5 ZDB-PUB-140812-18; (disrupted) WT + MO3-grk5 ZDB-PUB-140812-18
- isl1a (ISL LIM homeobox 1a): (disrupted) isl1a<sa29/sa29> ZDB-PUB-141006-1; (disrupted) WT + MO2-isl1a ZDB-PUB-130322-4
- lamp2 (lysosome associated membrane protein 2): (decreased process quality) lamp2<xu082/xu082> (WIK) ZDB-PUB-190624-9
- melk (maternal embryonic leucine zipper kinase): (increased duration) WT + MO1-melk ZDB-PUB-061222-9
- sgo1 (shugoshin 1): (disrupted) WT + MO2-sgo1 ZDB-PUB-141006-1; (disrupted) WT + MO3-sgo1 ZDB-PUB-141006-1; (disrupted) WT + MO1-sgo1 ZDB-PUB-141006-1
- shox2 (shox homeobox 2): (disrupted) WT + MO2-shox2 ZDB-PUB-130322-4

Further genes annotated to more specific terms (28):
- atp1a1a.1 (ATPase Na+/K+ transporting subunit alpha 1a, tandem duplicate 1)
- bin1b (bridging integrator 1b)
- cacna1c (calcium voltage-gated channel subunit alpha1 C)
- cand1 (cullin associated and neddylation dissociated 1)
- chrm2a (cholinergic receptor, muscarinic 2a)
- ddl
- desma (desmin a)
- erbb2 (erb-b2 receptor tyrosine kinase 2)
- foxn4 (forkhead box N4)
- gin
- gja3 (gap junction protein, alpha 3)
- hnf1ba (HNF1 homeobox Ba)
- hspd1 (heat shock protein family D (Hsp60) member 1)
- kcnh6a (potassium voltage-gated channel subfamily H member 6a)
- lmna (lamin A)
- mcu (mitochondrial calcium uniporter)
- myh9a (myosin, heavy chain 9a, non-muscle)
- myl7 (myosin, light chain 7, regulatory)
- neurl1aa (neuralized E3 ubiquitin protein ligase 1Aa)
- notch1b (notch receptor 1b)
- pkd2 (polycystic kidney disease 2)
- plekha7a (pleckstrin homology domain containing A7a)
- popdc2 (popeye domain cAMP effector 2)
- prrx1a (paired related homeobox 1a)
- spen (spen family transcriptional repressor)
- tnnc1a (troponin C type 1a (slow))
- tnnt2a (troponin T type 2a (cardiac))
- ttn.2 (titin, tandem duplicate 2)
